Organism: Sus scrofa
Source: Gene Ontology annotations
Aspect: biological process
Evidence codes: IBA biological aspect of ancestor; IEA electronic annotation

Genes annotated directly (1):
- SPX (spexin hormone): involved in, IBA; IEA

GO term: positive regulation of gastro-intestinal system smooth muscle contraction
Any process that activates or increases the frequency, rate or extent of gastro-intestinal system smooth muscle contraction.
Identifier: GO:1904306
Synonyms: up regulation of gastro-intestinal system smooth muscle contraction; up-regulation of gastro-intestinal system smooth muscle contraction; upregulation of gastro-intestinal system smooth muscle contraction
Parent terms: is a positive regulation of smooth muscle contraction; is a regulation of gastro-intestinal system smooth muscle contraction
Regulates: positively regulates gastro-intestinal system smooth muscle contraction
